# PHOX2A (paired like homeobox 2A)

Organism: Homo sapiens
Source: ChEA3 tissue library, breast
Content: genes co-expressed with the factor in samples of this tissue

Co-expressed genes (300):
GPHB5, SLC29A4P1, OR13J1, RP11-336N8.2, REM2, RP11-158C21.2, RP11-767C4.1, HTR1A, RP11-113D6.3, PITX3, MYO1H, AC016696.1, RP11-347H15.6, SYF2P1, TOMM22P3, PRSS3P5, OR10B1P, RP11-12D5.3, TSEN15P3, CTBP2P3, WBP1LP11, JPH3, RP11-788A1.1, SLC6A18, IGHV3-54,
AC114783.1, IFNA5, RP11-457P14.6, KRTAP9-12P, RPL12P45, RPL12P40, IL27, SLC22A11, ZACNP1, RPL30P6, RP1-144C9.2, FTLP16, FKBP4P8, KRTAP12-4, RP11-758I14.2, KCNV2, AC006326.3, SLC66A2P1, RP11-643N23.2, PPY, SOX21, ACTL7A, SDHCP1, OR5F2P, RP5-1014O16.1,
CNN2P1, RP4-620E11.5, KRT3, CD300C, NAP1L4P2, OR7E97P, RP11-350E12.5, H1-7, CHCHD4P5, RPL23AP3, OR7A10, RP11-136I13.1, CLIC4P3, RPL6P2, OR2J3, KRTAP10-12, OR10H5, CFL1P8, RP6-29D12.2, GLRA4, OR51A5P, RP11-139E19.2, FKBP4P7, KRT18P14, PSMA3P1,
OR6C75, HMGN2P21, GSTM2P1, MTND4P8, LETM1P2, RP11-368M16.6, PRM2, TRGV5P, RP11-374M1.10, STOML1, GEMIN8P3, AC005255.6, TSEN2P1, PRM3, RP11-832N8.1, TEX44, OR5M3, KRT35, RP11-566K19.8, RPL23AP83, RP4-673D20.3, TRBV7-2, DEFT1P, TMEM59L, GK2,
RABGEF1, RPL12P18, CDH16, RP11-320P11.1, TMEM38A, RPL36AP33, ERVW-2, RPL17P35, RP11-629P16.1, TRBV29OR9-2, RP11-328P23.2, MYBPC3, SRRM4, CYCSP44, CYCSP40, RP11-216M21.8, LCN8, AL356806.3, PAICSP2, ASIP, FAM25BP, LRRC3C, OR2AG2, ADGRB2, SLC5A11,
ARF1P3, RP11-388E23.3, RP11-535I24.2, GS1-388B5.3, ZNRF4, OR8D2, RAB6B, PPP2R2B, RP11-160N1.8, ATP6V1E1P1, OR6L1P, MAPKAPK5P1, CNIH2, SLC25A5P9, NYNRIN, SUPT20HL1, C20orf202, SPATA31F3, OR7H1P, SOX3, RP4-593M8.1, RPSAP65, USP17L5, RPN1, OR7E19P,
DPF1, SCRT1, MBL3P, EGLN1P1, TNP2, CTD-2021A8.2, TNFRSF8, C11orf87, TRBV10-3, CTD-2571E19.3, KIR2DS4, OR7E154P, OR14K1, RP11-203F10.1, RP11-415K20.1, NKX6-1, SLC25A6P1, OR9Q2, RP11-340I6.5, CTD-2195M18.2, APOBR, MAGEE2, RPS17P8, SAGE3P, QRFP,
CYP11B2, TRBV20OR9-2, SLC6A2, RPL12P43, FTLP4, ESPNL, CD40, KIF4B, SLX9P3, RP11-146D12.5, TARS2P1, SLC25A47P1, SCN2B, RP11-561N12.5, ZSCAN1, YPEL4, CTD-2026D23.1, RP11-364M6.1, FGD2, OR1S2, RP11-1166P10.6, OR51V1, GAST, CDV3P1, DKKL1P1,
RPL23AP72, AC012354.8, TRIM60P19, MAFA, BSN, OR8R1P, DBX1, SIGLEC20P, RP11-555K2.2, PRPF40B, IGHV1-24, CICP11, CCM2L, RPL35AP35, CDRT15, RUNDC3B, RP11-77O7.1, PHKG1P2, RP4-756H11.4, GPR148, CHCT1, DNAH17, BHLHE23, ALG1L12P, ABC12-47964100C23.1,
TEX26, RPL23AP41, RP1-95L4.4, RP1-319M7.2, PAICSP3, PROK1, FAM153CP, HNRNPDLP4, GPC5, NPAS4, RP11-814E24.3, CTD-2587H24.1, RPS2P1, RPL23AP12, OR2Y1, DGKG, LUZP2, ABCC6P2, RP11-613E4.4, TRBV11-3, SIGLEC1, RP11-478C1.8, RP11-344N17.12, VPS37D, SLC22A25,
DOCK11P1, FAM166AP10, ATP5MC2P1, RCC2P4, TPT1P8, OR8A1, RP11-497H16.7, ASMT, TEX13D, NTN1, HRK, HGH1, SUMO2P3, CCDC63, AC118758.1, HSD3BP1, PRDM10, RP11-385J1.3, RP11-568K15.2, SOX8, RP11-219H23.2, NTRK1, PCMTD1P2, TMEM179, ERP29P1,
KASH5, ZNF536, ALX1, HMGB3P23, RP11-639F1.3, RP11-740N7.4, RP11-149F8.4, ABHD17AP9, GARIN5B, ANKRD23, OR51T1, CTD-2267D19.7, KRTAP5-4, OR7A15P, HSPB9, WAS, OR1E1, RP11-641A6.8, GPR142, ISM2, RPL5P11, CD4, OR4C11, RP11-86K22.1, GHRHR
